# abnormality of cardiac atrium

Organism: Homo sapiens
Source: Harmonizome dataset HPO Gene-Disease Associations
Set type: phenotype
Association: gene-phenotype associations by mapping disease genes to disease phenotypes
Measurement: association by data aggregation

An abnormality of a cardiac atrium. (Human Phenotype Ontology, HP_0005120)

Genes (188):
ABCD4, ACTC1, ADAMTSL2, ADK, AGGF1, AMER1, ANK1, ARHGAP31, ARVCF, ASXL1, ATIC, ATP6V0A2, B3GALT6, B3GAT3, B3GLCT, BAZ1B, BCOR, BCR, BMP2, BMPR2, BPNT2, BRAF, BRCA2, BRIP1, BUB1,
BUB1B, BUB3, CACNA1D, CCBE1, CCDC22, CEP290, CEP57, CHD7, CHRM3, CHST14, CLIP2, COL11A1, COMT, COX7B, CREBBP, CRKL, CTCF, DHCR7, DNMT3A, DSE, ECE1, EFTUD2, ELN, EOGT, ERCC4,
ESCO2, EVC, EVC2, FANCA, FANCB, FANCC, FANCD2, FANCE, FANCF, FANCG, FANCI, FANCL, FANCM, FBN1, FBN2, FGFR2, FGFR3, FKTN, FLNB, FOXC1, FOXF1, G6PC3, GATA4, GATA6, GDF1,
GJA1, GP1BB, GPC3, GPC4, GPC6, GTF2I, GTF2IRD1, HCCS, HDAC8, HIRA, HRAS, HSPG2, IRX5, JAG1, KANSL1, KAT6B, KDM6A, KIF11, KMT2D, KRAS, LETM1, LIMK1, LMNA, LTBP4, MAP2K1,
MAP2K2, MAPK1, MED12, MEGF8, MEIS2, MKKS, MMP14, MMP2, MPST, MYH6, MYH7, NAA10, NEK1, NELFA, NF1, NFIX, NIPBL, NKX2-5, NODAL, NOTCH2, NPHP3, NSD1, NSD2, NSDHL, PALB2,
PAX3, PCNT, PHGDH, PIGA, PIGN, PIGO, PIK3R2, PQBP1, PTF1A, PTPN11, RAB23, RAD21, RAD51C, RAF1, RARB, RBM10, RBM8A, RFC2, RIT1, RNU4ATAC, ROR2, RPL5, RPS19, SALL1, SALL4,
SEMA3E, SETBP1, SH2B1, SHOC2, SLC19A2, SLC29A3, SLX4, SMC1A, SMC3, SMN1, SRCAP, STAMBP, STK4, STRA6, STRADA, TBL2, TBX1, TBX2, TBX20, TBX22, TBX4, TBX5, TGFBR1, TGFBR2, TLL1,
TMCO1, TSFM, UBE3B, UBR1, UFD1, UMPS, UPF3B, VPS33B, WASHC5, WT1, ZDHHC9, ZEB2, ZMPSTE24

Link: http://compbio.charite.de/hpoweb/showterm?id=HP:0005120
